ARCAINE
Homo sapiens, Probes & Drugs

Targets (11):
- GRIN1 (glutamate ionotropic receptor NMDA type subunit 1): biochemical pActivity 4.57
- GRIN2A (glutamate ionotropic receptor NMDA type subunit 2A): biochemical pActivity 4.57
- ALOX15 (arachidonate 15-lipoxygenase): biochemical pActivity 5.2
- CYP3A4 (cytochrome P450 family 3 subfamily A member 4): biochemical pActivity 4.4
- GRIN2B (glutamate ionotropic receptor NMDA type subunit 2B): biochemical pActivity 4.57
- CHRM1 (cholinergic receptor muscarinic 1): biochemical pActivity 4.88
- GRIN3B (glutamate ionotropic receptor NMDA type subunit 3B): biochemical pActivity 4.57
- ASIC3 (acid sensing ion channel subunit 3): activator
- GRIN2D (glutamate ionotropic receptor NMDA type subunit 2D): biochemical pActivity 4.57
- GRIN3A (glutamate ionotropic receptor NMDA type subunit 3A): biochemical pActivity 4.57
- GRIN2C (glutamate ionotropic receptor NMDA type subunit 2C): biochemical pActivity 4.57
